Organism: Homo sapiens
Source: Harmonizome dataset GeneRIF Biological Term Annotations
Set type: biological term
Association: gene-biological term associations from literature-supported statements describing functions of genes
Measurement: association by literature curation

Genes (28):
ABCB1 ABCC3 ADRA2A ADRB2 CD40LG CLU CYP2C19 CYP3A4 CYP3A5 F2 F2R FCGR1A FCGR2B GP1BA GP6 ITGA2 ITGA2B ITGB3 LIPG NOS3 OLR1 P2RY1 P2RY12 PDGFB PON1
SELP SERPINE1 VASP

Set: antiplatelet
